# T cell proliferation

Organism: Homo sapiens
Source: miEAA, miRPathDB GO Biological process mature

microRNAs (9):
- hsa-miR-34b-5p
- hsa-miR-200a-3p
- hsa-miR-34a-5p
- hsa-miR-21-5p
- hsa-miR-146a-5p
- hsa-miR-153-3p
- hsa-miR-324-3p
- hsa-miR-126-3p
- hsa-miR-3191-5p
